# GO0051430 corticotropin releasing hormone receptor 1 binding

Organism: Mus musculus
Source: miEAA, miRWalk GO mature

microRNAs (9):
mmu-miR-134-5p mmu-miR-149-5p mmu-miR-15a-5p mmu-miR-181a-5p mmu-miR-26a-5p mmu-miR-30e-5p mmu-miR-324-3p mmu-miR-34b-5p mmu-miR-425-5p
